Organism: Macaca mulatta
Source: Gene Ontology annotations
Aspect: molecular function
Evidence codes: IEA electronic annotation

Genes annotated directly (1):
- PRDX5 (peroxiredoxin 5): enables, IEA

Further genes annotated to more specific terms (8):
MTOR MAF1 SNAPC3 SNAPC4 BDP1 GTF3C2 BRF1 BRF2

GO term: RNA polymerase III transcription regulatory region sequence-specific DNA binding
Binding to a DNA region that controls the transcription of a gene by RNA polymerase III. Binding may occur as a sequence specific interaction or as an interaction observed only once a factor has been recruited to the DNA by other factors.
Identifier: GO:0001016
Parent terms: is a transcription cis-regulatory region binding
Child terms with annotated genes: RNA polymerase III cis-regulatory region sequence-specific DNA binding (8)
